TG(20:1(11Z)/18:2(9Z,12Z)/20:3(5Z,8Z,11Z))
Homo sapiens, Harmonizome dataset HMDB Metabolites of Enzymes

Link: http://www.hmdb.ca/metabolites/HMDB50586
Set type: metabolite
Association: protein-metabolite associations by manual literature curation
Measurement: association by literature curation

Genes (34):
PNLIPRP1, PNLIP, MGLL, APOA4, LIPF, APOB, P4HB, PNPLA3, MOGAT3, APOC3, APOA1, APOA5, LIPG, LPL, LIPE, CEL, CETP, MOGAT2, MOGAT1, LIPC, MTTP, CES1, CPT1A, PNLIPRP2, SLC27A1,
PNPLA4, PLB1, LIPA, CD36, CPT1B, APOE, CPT2, DGAT2, DGAT1
